box H/ACA snoRNP complex (GO:0031429)
Homo sapiens, miEAA, GO Annotations indirect mature

microRNAs (10):
hsa-miR-330-5p, hsa-miR-218-5p, hsa-miR-124-3p, hsa-miR-151a-5p, hsa-miR-324-3p, hsa-miR-25-3p, hsa-miR-16-5p, hsa-miR-935, hsa-miR-155-5p, hsa-miR-26b-5p
